Organism: Homo sapiens
Source: ChEA3 tissue library, retina
Content: genes co-expressed with the factor in samples of this tissue

Co-expressed genes (300):
CRHR1, GRM6, PRDM8, TMEM238L, CA10, CHN2, RP13-379L11.3, KLHDC8A, MIR9-1HG, RP11-212D3.2, POLR2KP2, PNCK, SERTM1, SKOR2, SALL3, ABCC8, PCBP4, ASIC4, CELF6, GNB3, SLC8A2, SYNDIG1, TIMM9P3, VN1R6P, SEMA5B,
PLXDC1, AC135999.2, TRAV24, IL1RAPL2, SLC1A7, ULK3, GRXCR1, VSX2, CT45A9, CELF4, RASA4, DTX3, RP11-507J18.1, NETO1, DSCAM, KCNIP2, NNAT, UNC13A, PEA15, FNDC9, ZNF385B, CNTNAP2, SLC26A10P, ACKR1, BTRC,
CLSTN3, RD3L, RPL35AP15, SLC6A17, GNGT2, TFAP2B, IGLVIV-59, CFL1P8, IFNA6, CADPS, CHD5, SCN3B, RIMS4, GRIK1, OR10Q1, FAM219B, SAMD14, DCAF8, WASH3P, CABP2, CT45A8, GRIA3, CADM3, LHX4, MATCAP1,
SRRM3, TTC9B, MYT1, TRIM9, GABBR2, CELF5, RUNDC3A, ARL5C, MTUS2, SRRM4, BMAL1, ITSN1, RP11-513O17.1, FAM168A, NRXN2, TERF2IP, PDZD4, LTK, KATNIP, CACNG3, RNF112, SLITRK6, GPR153, SEPTIN6, ATCAY,
ADORA2A, MSI1, TMEM179, COX20, NRXN3, NLGN3, NSG2, TRPC7, GATB, JPH4, AGAP1, CHGB, ARMH3, RP4-551E13.2, DPY19L2P4, GDPD2, RPS24P1, TKTL1, CORO2B, RIMBP2, ENDOV, TMEM145, RHBDL3, KCNAB3, LGALS9DP,
SPTAN1, LEMD1, RGS8, C3orf70, MAPRE3, ZNF30, FRMD3, ZNF536, ZACN, MAST1, BTBD8, FTLP18, KDR, SLC35F1, NTNG2, MED14P1, UQCC2, AC006466.5, ZDHHC8BP, GRIA1, CAMK2B, CDHR1, MGAT3, AF228730.8, RXRG,
PDE9A, SYP, ZNF671, GRIPAP1, PRKCB, NR2E3, MTERF4, PTPRT, PCDHAC2, CPLX3, ATP1B2, LENG8, SMPD3, IGSF9, PHLPP1, GABRR3, CPT1C, NOL4L, PRODH2, TENM2, CCNG2, ATP6V1G2, PCYT1B, RAP1GAP, PRKACB,
TBX2, TRIM67, LMAN1L, PROX1, ASTN1, MAP6, NDRG3, KCTD6, SUSD4, CELF3, ARHGEF25, SV2A, ST6GAL2, NGB, RPL21P108, MCF2L, DNAAF9, SLC25A27, EPHA8, CACNA2D2, AC000095.9, MLLT6, CAMKK1, PLCXD2, RP4-669P10.19,
ADGRL1, RCVRN, MRFAP1L1, TTYH1, FABP6, AP3B2, GABRR2, IGLON5, CACNG5, TMEM132E, KCNK4, DUSP26, NLK, TMEM35A, GRAMD1B, MPP4, MYO15B, EPB41, VPS36, PPP1R2P5, TNMD, RP11-96L14.7, KCND3, AMY2B, KLC4,
DNM1, DTX1, EPHA3, CCDC136, PRPSAP2, RP11-33I11.3, IRX6, NIPAL2, PPFIA2, CIRBP, PPP1R1A, RHOT1, H3-3B, ADARB1, LGI4, RBM6, ANKRD33B, BLCAP, CTBP2, KIF1B, TSPOAP1, SYBU, CASTOR3P, PCARE, KLHDC2,
LAMP5, CCDC181, MRPS17P9, TBC1D24, TCEAL5, DPEP1, COA5, TRIB2, VSTM2B, AC005777.3, ZNF821, RAX2, ANKS1A, GPM6B, GPRASP1, PCMTD2, NGRN, CAMK2N1, GABBR1, ATP9A, B3GALT2, CGN, TP53AIP1, PCBP3, PRSS35,
ZSWIM5, SMAP2, EPHA10, TDRD9, BRSK2, TUB, SVOP, DLG4, SCG3, SCRT2, DGKD, SLC24A3, KCNIP1, GPR179, EZH1, KCTD15, CLASP2, SPIN3, NEUROD1, ATP1A3, IP6K2, CADM1, CECR2, MEGF11, AFF2

Transcription factor: VSX1 (visual system homeobox 1)
